Set: Glycogen storage disease type 4
Species: Homo sapiens
Database: Enrichr library Rare Diseases GeneRIF Gene Lists
Set type: genes associated with a disease
Resource: https://www.ncbi.nlm.nih.gov/gene/about-generif

Genes (10):
G6PC3, GAA, GBE1, KCNJ2, PHKA1, PYGL, RBCK1, RNF31, SAR1B, SLC37A4
